Gene list: PMC3323740-NIHMS340048-supplement-5.xlsx-Down-regulated-GeneSymbol
Species: Homo sapiens
Database: Enrichr library Rummagene signatures
Study: PMC3323740
Set type: gene sets mined from supplementary tables of open-access papers
Resource: https://rummagene.com/

Labelled down (70):
APBA2, ATP2B2, ATP5F1C, B4GALNT1, CA4, CACNB3, CADM3, CAMKK2, CCDC25, CEMIP, COPS7B, COQ4, CRHR1, CRYM, CYP26B1, DCAF8, DLGAP1, DOCK4, EGR1, ENSA, ERCC1, ETS2, ETV5, EXOSC9, FABP3,
FARSA, FBXO9, GBA1, GGPS1, GNAL, GNB5, HBQ1, HYAL3, ICA1, IGFBP6, KBTBD4, KCNK1, LINC02210-CRHR1, LRRC17, MPPED2, NECAB3, NMU, NOVA1, NREP, OPCML, OPN3, OTUD7B, PCSK2, PITPNA, PLEKHB2,
PPA2, PSMD14, RETREG2, RFTN1, RGS7, RMND5B, SAE1, SLC25A12, SLC25A15, SLC39A7, SNN, SUGP2, TACC2, THRA, TMEM186, TNFSF10, TPBG, TYRP1, USP19, ZFP64
